Organism: Homo sapiens
Source: DisGeNET, all sources
Class: Pathologic Function

Score 0.3 or more (7):
GRK2, SLC31A1, GPX4, LIF, UBE2N, PARG, LCMT1

Disease: Blastocyst Disintegration
UMLS: C0012684
